Gene set: decreased muscle weight
Species: Mus musculus (genes given as human orthologs)
Database: Harmonizome dataset MPO Gene-Phenotype Associations
Description: less than average muscle weight (Mammalian Phenotype Ontology, MP_0004232)
Link: http://www.informatics.jax.org/searches/Phat.cgi?id=MP:0004232
Set type: phenotype
Association: gene-phenotype associations from phenotyping studies of knockout mice
Measurement: association by various assays depending on phenotype

Genes (23):
- PPARGC1A (PPARG coactivator 1 alpha)
- WFIKKN2 (WAP, follistatin/kazal, immunoglobulin, kunitz and netrin domain containing 2)
- COL12A1 (collagen type XII alpha 1 chain)
- BMAL1 (basic helix-loop-helix ARNT like 1)
- MTM1 (myotubularin 1)
- GARS1 (glycyl-tRNA synthetase 1)
- TRIM32 (tripartite motif containing 32)
- BCKDK (branched chain keto acid dehydrogenase kinase)
- WFIKKN1 (WAP, follistatin/kazal, immunoglobulin, kunitz and netrin domain containing 1)
- BARX2 (BARX homeobox 2)
- LEPR (leptin receptor)
- NOS1 (nitric oxide synthase 1)
- SLC6A6 (solute carrier family 6 member 6)
- CHRNE (cholinergic receptor nicotinic epsilon subunit)
- HOXC10 (homeobox C10)
- RPS6KB1 (ribosomal protein S6 kinase B1)
- PAX7 (paired box 7)
- MTOR (mechanistic target of rapamycin kinase)
- NMNAT2 (nicotinamide nucleotide adenylyltransferase 2)
- EFEMP1 (EGF-like fibulin extracellular matrix protein 1)
- COL6A3 (collagen type VI alpha 3 chain)
- ACTA1 (actin alpha 1, skeletal muscle)
- FST (follistatin)
